# MP_ABNORMAL_RETINA_MELANIN_GRANULE_MORPHOLOGY

Organism: Mus musculus
Source: MSigDB 2026.2.Mm, Mammalian Phenotype Ontology

any structural anomaly of the pigment particles in the retina

Members (5):
Bace2, Dct, Kxd1, Pmel, Stra6

Exact source: MP:0010192
